# Erythropoietin activates Phosphoinositide-3-kinase (PI3K)

Organism: Homo sapiens
Source: miEAA, miRPathDB Reactome mature

microRNAs (8):
- hsa-miR-101-3p
- hsa-miR-125b-5p
- hsa-miR-126-3p
- hsa-miR-135a-5p
- hsa-miR-29b-3p
- hsa-miR-4643
- hsa-miR-4789-3p
- hsa-miR-5580-3p
